# mRNA cap binding

Organism: Macaca mulatta
Source: Gene Ontology annotations
Aspect: molecular function
Evidence codes: IEA electronic annotation

Binding to a 7-methylguanosine (m7G) group or derivative located at the 5' end of an mRNA molecule.

Genes annotated directly: enables, IEA (4):
- AGO2 (argonaute RISC catalytic component 2)
- EIF3D (eukaryotic translation initiation factor 3 subunit D)
- EIF4E (eukaryotic translation initiation factor 4E)
- EIF4E2 (eukaryotic translation initiation factor 4E family member 2)

Identifier: GO:0098808
Parent terms: is a RNA cap binding; is a mRNA binding
